GO term: aortic valve development
Species: Homo sapiens
Database: Gene Ontology annotations
Description: The progression of the aortic valve over time, from its formation to the mature structure.
Identifier: GO:0003176
Parent terms: is a semi-lunar valve development
Child terms with annotated genes: aortic valve morphogenesis (39)
Aspect: biological process
Evidence codes: IEA electronic annotation; ISS sequence or structural similarity

Genes annotated directly (2):
- BMP2 (bone morphogenetic protein 2): acts upstream of or within, ISS
- TBX20 (T-box transcription factor 20): involved in, IEA

Genes annotated directly: involved in, ISS; IEA (4):
TNFRSF1B BMPR2 RBPJ TNFRSF1A

Further genes annotated to more specific terms (38):
- GATA4 (GATA binding protein 4)
- HEYL (hes related family bHLH transcription factor with YRPW motif like)
- TGFB1 (transforming growth factor beta 1)
- DLL4 (delta like canonical Notch ligand 4)
- GATA3 (GATA binding protein 3)
- RB1 (RB transcriptional corepressor 1)
- TWIST1 (twist family bHLH transcription factor 1)
- AXIN2 (axin 2)
- GATA5 (GATA binding protein 5)
- NOTCH1 (notch receptor 1)
- NOS3 (nitric oxide synthase 3)
- ROCK2 (Rho associated coiled-coil containing protein kinase 2)
- CDH11 (cadherin 11)
- TGFBR2 (transforming growth factor beta receptor 2)
- NFATC1 (nuclear factor of activated T cells 1)
- ADAMTS19 (ADAM metallopeptidase with thrombospondin type 1 motif 19)
- SMAD6 (SMAD family member 6)
- HEY1 (hes related family bHLH transcription factor with YRPW motif 1)
- NPPA (natriuretic peptide A)
- SMAD2 (SMAD family member 2)
- ADAMTS5 (ADAM metallopeptidase with thrombospondin type 1 motif 5)
- BMP4 (bone morphogenetic protein 4)
- JAG1 (jagged canonical Notch ligand 1)
- SOX9 (SRY-box transcription factor 9)
- RHOA (ras homolog family member A)
- SNAI1 (snail family transcriptional repressor 1)
- EMILIN1 (elastin microfibril interfacer 1)
- ROCK1 (Rho associated coiled-coil containing protein kinase 1)
- ROBO2 (roundabout guidance receptor 2)
- HEY2 (hes related family bHLH transcription factor with YRPW motif 2)
- SLIT2 (slit guidance ligand 2)
- TIE1 (tyrosine kinase with immunoglobulin like and EGF like domains 1)
- ELN (elastin)
- SLIT3 (slit guidance ligand 3)
- SNAI2 (snail family transcriptional repressor 2)
- EFNA1 (ephrin A1)
- ROBO1 (roundabout guidance receptor 1)
- NKX2-5 (NK2 homeobox 5)
